Organism: Schizosaccharomyces pombe
Source: Gene Ontology annotations
Aspect: molecular function
Evidence codes: IBA biological aspect of ancestor

Genes annotated directly (2):
- lys3: enables, IBA
- lys9: enables, IBA

GO term: saccharopine dehydrogenase activity
Catalysis of the cleavage of N6-(L-1,3-dicarboxypropyl)-L-lysine to release an amino acid (lysine or glutamate), with the concomitant reduction of an electron acceptor.
Identifier: GO:0004753
Parent terms: is a oxidoreductase activity, acting on the CH-NH group of donors, NAD or NADP as acceptor
Child terms with annotated genes: saccharopine dehydrogenase (NAD+, L-lysine-forming) activity (1); saccharopine dehydrogenase (NADP+, L-glutamate-forming) activity (1)
